glycolipid biosynthetic process (GO:0009247)
Caenorhabditis elegans, WormEnrichr library GO Biological Process GeneRIF Predicted zscore

Set type: genes predicted for the term from their co-expression with genes already linked to it

Genes (200):
aat-4, cest-4, asp-3, cpr-6, dsc-4, T25B9.9, nep-22, W04B5.3, Y105C5B.15, sec-61.A, atp-1, lec-10, bgal-2, hpo-6, ndg-4, rme-1, C34H4.1, math-26, C17F4.7, gba-1, Y37D8A.2, pfas-1, nspg-6, kola-5, bcat-1,
K08D8.6, tag-123, C26B9.5, tmem-135, acs-1, lys-8, nspg-7.1, Y32F6A.5, K12H4.7, clec-56, inx-16, F38B6.4, sptl-2, zmp-4, clec-54, scav-1, lipl-5, elo-6, clec-50, fpn-1.1, kola-4, C05D2.8, cest-31, tre-3, T25G12.6,
C29F3.7, H43E16.1, pcp-1, tpi-1, C34H4.2, bas-1, exc-15, nspg-9, vha-4, pcp-3, srdh-1, C12D12.1, pgp-3, C49A9.2, M28.10, arrd-7, K09C4.5, fbxa-156, clec-65, dod-19, C18E9.5, pacs-1, fbxa-60, ltah-1.2, ges-1,
irg-7, haf-9, R10H10.3, clec-48, bcf-1, asp-2, clec-186, T05E12.6, cept-1, cest-9.1, Y106G6H.1, mel-32, smd-1, Y41D4A.4, sptl-1, ZC196.5, F46G10.1, C49C3.9, spin-1, adsl-1, C05D12.3, gst-27, smp-2, lec-6, asp-4,
T21H3.1, ugt-17, acox-1.4, T28F3.8, abt-4, Y73B6BL.31, C23H3.2, srv-1, F54E2.1, H20E11.1, lron-7, T02C5.1, cyp-35A2, clec-150, ctsa-3.1, pmt-2, gst-22, kola-2, aagr-2, C44H9.6, atic-1, zipt-2.1, ttr-46, K10D11.5, F35E12.10,
H06H21.8, F35C11.4, nstp-2, lbp-6, T21C9.6, fdr-1, fum-1, F56F10.1, ptr-24, dhs-3, ent-7, ola-1, F28H7.3, oatr-1, C18B2.5, clec-49, nra-2, Y32F6A.4, K10D11.6, PDB1.1, asp-5, papl-1, clec-160, Y43C5A.2, trpl-2,
vha-6, haf-4, pes-9, elo-2, tre-4, drd-1, cpl-1, cyp-25A2, K08C7.1, Y7A5A.1, irg-8, klf-1, F46C3.2, hpo-34, dhcr-24, nspg-14, apy-1, gpi-1, fshr-1, elo-1, Y49E10.18, K02D10.1, clec-62, nspg-13, aagr-1,
clec-1, hpo-15, daf-36, F16F9.4, elo-3, spl-1, gcst-1, ZK1320.3, clec-63, pcp-4, C03A3.2, abhd-3.2, C01B10.3, nspg-10, F53C11.1, ilys-5, R09H10.5, C31H5.6, F25B5.3, hrg-11.3, dlat-1, fat-4, clec-187, Y51F10.7, F35C8.5
